RGS18 (Homo sapiens): relations recorded in MSigDB transcription factor motif sets

RGS18 has its expression controlled by CBFA2T2; CBFA2T3; CEBPA; RUNX1.